Organism: Homo sapiens
Source: Enrichr library HuBMAP ASCTplusB augmented 2022
Set type: marker genes of a cell type
Resource: https://hubmapconsortium.github.io/ccf-asct-reporter/

Genes (107):
- RP11-271K11.5
- RP11-293F5.8
- RP11-288K12.1
- RP11-270C12.3
- RP11-270F18.2
- RP11-272M24.2
- CD74 (CD74 molecule)
- RP11-292K15.1
- RP11-290L1.4
- MRC1 (mannose receptor C-type 1)
- RP11-286N22.8
- RP11-274B18.3
- RP11-281O15.5
- RP11-289E15.1
- RP11-287F9.1
- RP11-290L1.7
- RP11-270L13.1
- RP11-287D1.3
- RP11-284L19.1
- RP11-274J15.2
- RP11-283C24.2
- RP11-285M22.2
- RP11-288C17.3
- RP11-287J9.1
- RP11-281J9.1
- RP11-289I10.2
- RP11-274B21.13
- RP11-292I17.1
- RP11-282M24.1
- RP11-292K15.2
- CD163 (CD163 molecule)
- RP11-281O15.7
- RP11-28B23.1
- RP11-270M14.1
- RP11-271K11.6
- RP11-272J7.6
- RP11-290D2.5
- RP11-290I21.2
- RP11-272G22.2
- RP11-294C11.10
- RP11-282M16.1
- RP11-293A21.2
- RP11-290L1.6
- RP11-271C24.3
- RP11-288G3.4
- RP11-290L7.5
- ITGAM (integrin subunit alpha M)
- RP11-274B21.1
- RP11-28P17.3
- RP11-293G6__B.8
- RP11-293I14.2
- RP11-293B20.2
- RP11-272P10.3
- RP11-281H11.2
- RP11-291H24.1
- CD68 (CD68 molecule)
- RP11-288D15.1
- RP11-291L22.9
- RP11-28O3.1
- RP11-294C11.11
- RP11-270B14.1
- RP11-285A15.1
- RP11-272L13.4
- RP11-281P11.1
- RP11-284B18.3
- RP11-284H12.1
- RP11-274B21.5
- RP11-274E7.2
- RP11-274B21.3
- RP11-274B21.12
- RP11-274B21.4
- RP11-272L13.2
- RP11-286B5.1
- RP11-274B21.2
- RP11-281O15.2
- RP11-290L7.3
- RP11-286H14.2
- CD3D (CD3 delta subunit of T-cell receptor complex)
- RP11-291L19.1
- RP11-272G22.1
- RP11-288C17.1
- RP11-293D9.2
- RP11-290P14.2
- RP11-272G22.3
- RP11-274E7.1
- CD4 (CD4 molecule)
- RP11-293B7.1
- RP11-271K11.1
- RP11-293K19.1
- RP11-288G3.3
- RP11-291C6.1
- RP11-289K10.1
- RP11-292B8.2
- RP11-286H14.1
- RP11-291O7.1
- RP11-288E14.2
- RP11-289I10.3
- RP11-286H14.4
- RP11-294C11.3
- RP11-290H9.2
- RP11-288H12.3
- RP11-273P3.1
- RP11-274E6.1
- RP11-281B1.2
- RP11-289A15.1
- RP11-290O12.1
- RP11-294C11.1

Gene set: macrophage - Large Intestine
